GO term: mechanosensitive monoatomic cation channel activity
Species: Dictyostelium discoideum
Database: Gene Ontology annotations
Description: Enables the transmembrane transfer of a monoatomic cation by a channel that opens in response to a mechanical stress.
Identifier: GO:0140135
Synonyms: mechanically-gated cation channel activity
Parent terms: is a monoatomic cation channel activity; is a mechanosensitive monoatomic ion channel activity
Aspect: molecular function
Evidence codes: IBA biological aspect of ancestor; IMP mutant phenotype

Genes annotated directly (1):
- DDB_G0282801 (involucrin repeat-containing protein): enables, IMP PMID:31964823; IBA
